aromatic amino acid catabolic process
Aspergillus nidulans FGSC A4, Gene Ontology annotations

The chemical reactions and pathways resulting in the breakdown of an amino acid whose structure includes an aromatic ring.

Identifier: GO:0009074
Synonyms: aromatic amino acid family breakdown; aromatic amino acid family catabolism; aromatic amino acid family degradation
Parent terms: is a aromatic amino acid metabolic process; is a carboxylic acid catabolic process
Child terms with annotated genes: L-phenylalanine catabolic process (12); L-tryptophan catabolic process (13); L-tyrosine catabolic process (4)
Aspect: biological process
Evidence codes: IEA electronic annotation

Genes annotated directly (1):
- hmgA (homogentisate 1,2-dioxygenase hmgA): involved in, IEA

Further genes annotated to more specific terms (24):
- ANIA_11053 (uncharacterized protein)
- BNA1
- ANIA_05068 (uncharacterized protein)
- ANIA_01899 (protein hpdA)
- ANIA_01858 (indoleamine 2,3-dioxygenase)
- ANIA_03897 (aromatic amino acid ammonia-lyase)
- ANIA_00477 (uncharacterized protein)
- ANIA_10146 (uncharacterized protein)
- ANIA_05060 (uncharacterized protein)
- ANIA_01809 (uncharacterized protein)
- bna5-1 (kynureninase)
- ANIA_06390 (putative homogentisate 1,2-dioxygenase)
- fahA (protein fahA)
- bna4 (kynurenine 3-monooxygenase)
- ANIA_04012 (uncharacterized protein)
- ANIA_01271 (arylformamidase)
- ANIA_02509 (indoleamine 2,3-dioxygenase)
- maiA (maleylacetoacetate isomerase maiA)
- ANIA_08108 (fumarylacetoacetate hydrolase family protein)
- bna5-2
- ANIA_06075 (uncharacterized protein)
- ANIA_09108 (indoleamine 2,3-dioxygenase family protein)
- ANIA_00401 (uncharacterized protein)
- ANIA_01054 (uncharacterized protein)
